Organism: Dictyostelium discoideum
Source: Gene Ontology annotations
Aspect: biological process
Evidence codes: IBA biological aspect of ancestor; IEA electronic annotation; IMP mutant phenotype

Genes annotated directly (4):
- DDB_G0273219 (hypothetical protein): involved in, IEA
- arl8 (ADP-ribosylation factor-like protein): involved in, IEA
- tirA (Toll-Interleukin receptor domain-containing protein): acts upstream of or within, IMP PMID:17673666
- DDB_G0273703 (hypothetical protein): involved in, IEA

Genes annotated directly: involved in, IBA (10):
DDB_G0279767 DDB_G0290073 DDB_G0293846 dstA dstB dstC dstD noxA noxB noxC

Further genes annotated to more specific terms (78):
- cadA (calcium-dependent cell adhesion molecule-1)
- DDB_G0292878 (hypothetical protein)
- cybA (flavocytochrome b small subunit)
- sapA1 (saposin A)
- nagA (glycoside hydrolase family 20 protein)
- alyB (hypothetical protein)
- DDB_G0290971 (hypothetical protein)
- erkA (ERK subfamily protein kinase)
- pldZ (phospholipase D3)
- amyA (hypothetical protein)
- plbA (phospholipase B)
- DDB_G0281639 (GTP-binding protein)
- racH (Rho GTPase)
- alyC (hypothetical protein)
- atg7 (E1-like enzyme family protein)
- DDB_G0268890 (hypothetical protein)
- poxA (animal heme peroxidase family protein)
- V4-7 (peptidase S8 and S53 domain-containing protein)
- DDB_G0272785 (hypothetical protein)
- plbF (phospholipase B-like protein)
- ctsZ (cathepsin Z precursor)
- alyA (hypothetical protein)
- DDB_G0286307 (hypothetical protein)
- osbH (oxysterol binding family protein, member 8)
- drkD (DRK subfamily protein kinase)
- vps13F (vacuolar protein sorting-associated protein 13 family protein)
- DDB_G0270248 (hypothetical protein)
- pip5k3 (1-phosphatidylinositol-3-phosphate 5-kinase)
- ctsB (cathepsin B precursor)
- tsg101 (tumor susceptibility gene 101 protein)
- DDB_G0295789 (hypothetical protein)
- lmpA (lysosomal integral membrane glycoprotein)
- DDB_G0286651 (saposin B domain-containing protein)
- DDB_G0279183 (P-type ATPase)
- DDB_G0282153 (hypothetical protein)
- plbE (phospholipase B-like protein)
- ctsD (cathepsin D)
- DDB_G0291344 (carboxylesterase, type B family protein)
- kil1 (hypothetical protein)
- DDB_G0283629 (cation diffusion facilitator family protein)
- gaa (alpha-glucoside hydrolase)
- atg8 (autophagy protein 8)
- modA (alpha-glucosidase II)
- DDB_G0291113 (saposin B domain-containing protein)
- phg1a (TM9 protein A)
- hspA (chaperonin 60)
- Dd5P4 (RhoGAP domain-containing protein)
- DDB_G0271242 (hypothetical protein)
- alyD-2 (hypothetical protein)
- sapA (saposin A)
- sdhA (complex II, flavoprotein subunit)
- comA (actin binding protein)
- cfaD (cathepsin L-like proteinase)
- DDB_G0270070 (phospholipase D)
- corA (WD-40 repeat-containing protein)
- manA (hypothetical protein)
- rab14 (Rab GTPase)
- DDB_G0290333 (hypothetical protein)
- alyD-1 (hypothetical protein)
- alyL (amy family lysozyme-like protein)
- atg1 (ULK family protein kinase)
- DDB_G0275107 (hypothetical protein)
- DDB_G0275815 (natural resistance-associated macrophage protein)
- atg5 (autophagy protein 5)
- DDB_G0274967 (hypothetical protein)
- DDB_G0279705 (hypothetical protein)
- cprD (cysteine protease 4)
- DDB_G0286291 (hypothetical protein)
- DDB_G0293014 (hypothetical protein)
- nramp1 (natural resistance-associated macrophage protein)
- DDB_G0279713 (hypothetical protein)
- gluA (beta glucosidase)
- DDB_G0286079 (hypothetical protein)
- DDB_G0282067 (cation diffusion facilitator family protein)
- DDB_G0292508 (saposin B domain-containing protein)
- DDB_G0284339 (saposin B domain-containing protein)
- DDB_G0270074 (hypothetical protein)
- grlL (G-protein-coupled receptor family 3 protein 11)

GO term: defense response
Reactions, triggered in response to the presence of a foreign body or the occurrence of an injury, which result in restriction of damage to the organism attacked or prevention/recovery from the infection caused by the attack.
Identifier: GO:0006952
Synonyms: defence response; physiological defense response
Parent terms: is a response to stress
Child terms with annotated genes: defense response to bacterium (80); defense response to other organism (2)
